Organism: Homo sapiens
Source: ChEA3, Enrichr query co-occurrence library
Content: the 300 genes that most often appear with the factor in gene lists submitted for enrichment analysis

Co-occurring genes (299):
NCOA3, HOOK2, POLR1B, HNRNPU, EPRS1, DDX5, BHLHE40, SRSF6, AKAP8L, HNRNPH1, SRSF2, HNRNPA2B1, SFPQ, BCLAF1, LRIG1, MAT2A, SRSF1, NUCLEOLIN, EGR1, DNMT1, ILF3, HNRNPM, HSPA8, EIF4G1, JUN,
DDX21, POLR1G, HNRNPD, PARP1, COLEC11, TCERG1, MYC, RBM39, SRSF7, RBM25, RRS1, HNRNPF, HNRNPDL, PXDN, EIF6, FUS, NOP56, HSP90AA1, FUBP1, DHX15, RRP1B, AURKB, TRAF3, NXF1, SNRNP70,
PNN, HSPA4, SRRT, SRRM2, SMC1A, SRSF3, PKN1, DHX9, NOP58, SYNCRIP, PABPC1, MATR3, MRPS7, SMC4, PTBP1, MACF1, DDX17, SMARCA4, SRSF5, MSH6, NOLC1, G3BP1, TARDBP, CDKN1A, CCND1,
HSP90AB1, HNRNPC, ACTB, EIF5, MYH9, HNRNPK, FASN, TRIM28, SERBP1, FOS, MYBBP1A, MRPS12, TRA2B, SAFB, NPM1, KPNB1, SF3B1, SLTM, ACIN1, PABPN1, FNBP4, MAP4K4, DDX3X, SPTAN1, ARID1A,
DDIT4, HNRNPA1, EWSR1, CHD4, SPEN, KHSRP, THRAP3, HSPA5, FANCA, SAFB2, CIRBP, GTPBP4, FLNB, GNAI2, NASP, DNAJB1, U2AF2, APOE, TFRC, SRRM1, SRSF11, PRRC2C, RBM14, SRCAP, GNAS,
RPS5, LUC7L3, ATP2A2, VIM, MTHFD2, NOP2, HNRNPAB, CTDSP2, ANKRD10, DDX46, HNRNPL, CHERP, EEF2, ACLY, ACTN1, POLR1C, PDPK1, HSPD1, BRD2, CCDC86, LUC7L2, GRWD1, MCM3, HNRNPA3, GTF2I,
DDR2, HOOK1, RBM3, SMC3, HSPB1, SMARCC1, PRP4K, DKC1, NONO, NR5A1, GAPDH, ANXA2, TOP1, SRSF10, XPO1, TJP1, GNL3, MTF2, PRPF38B, DNAJA1, PNISR, LBR, HSPH1, OGT, FKBP4,
CEMIP2, TXNIP, STMN1, CTNND1, YTHDC1, KDM3A, PLEC, STAT1, RBM5, CLTC, TUBB2A, PRNP, CDC20, PITRM1, TXLNA, HNRNPR, PPRC1, SET, PRDX1, CDK4, DNTTIP2, YWHAZ, PLK1, PCBP2, APP,
NAP1L1, DMTF1, EIF4G2, CALR, HNRNPH3, CDC25A, FLNA, IVNS1ABP, YTHDF1, RFC2, ZFP36L1, RAN, IQGAP1, YBX1, ATXN2L, TIAL1, CPSF6, GADD45A, TSC22D3, ZMIZ1, ITM2C, ZFP36, AHNAK, CCNA2, SQSTM1,
GADD45B, ABL1, TIA1, ACTG1, SOAT2, ABCF1, PTPN1, HCFC1, MTA1, RNPS1, CNDP2, HEATR1, WDR43, DIDO1, CDKN1B, EZH2, DDX39A, TMPO, RRP12, HUWE1, GNPDA1, CELSR1, PRPF3, UTP14A, STK10,
POLR2A, SRPK1, RGS2, MCM2, AARS1, ETS1, STIP1, RBMX, DUSP12, ZMYM2, ARHGEF2, G3BP2, DDX42, KPNA2, LMNB1, OTUD4, SMAD3, DYNC1H1, PUF60, CAT, CSE1L, CYCS, FAT1, KDM5B, ACTN4,
NRIP1, LMNA, CHD2, MKI67, NFKBIA, MCM7, ARGLU1, LARP1, EIF4A1, HSPA9, KLHL21, HDAC2, PFKL, SON, EBNA1BP2, YWHAE, NSUN2, TOP2A, KHDRBS1, DNAJB6, MBD1, PCNA, EEF1A1, DEK

Transcription factor: AKAP8 (A-kinase anchoring protein 8)
